Disease: hypotrichosis 11
Species: Homo sapiens
Database: GenCC gene-disease validity submissions
Identifier: MONDO:0014027

Genes (1):
- SNRPE (small nuclear ribonucleoprotein polypeptide E): limited (autosomal dominant, Ambry Genetics); strong (autosomal dominant, Labcorp Genetics (formerly Invitae)) PMID:23246290 PMID:33792916; strong (autosomal dominant, PanelApp Australia) PMID:23246290 PMID:31671093; strong (autosomal dominant, G2P) PMID:9621144 PMID:23246290
